Gene set: obesity (extreme)
Species: Homo sapiens
Database: Harmonizome dataset GAD Gene-Disease Associations
Description: disease cluster belonging to disease group metabolic (Genetic Association Database)
Set type: disease
Association: gene-disease associations curated from genetic association studies
Measurement: genetic association by data aggregation from genome-wide association and other genetic association studies

Genes (12):
- FBN2 (fibrillin 2)
- FTO (FTO alpha-ketoglutarate dependent dioxygenase)
- ITPR3 (inositol 1,4,5-trisphosphate receptor type 3)
- MACROD2 (mono-ADP ribosylhydrolase 2)
- MLN (motilin)
- MUC15 (mucin 15, cell surface associated)
- PRF1 (perforin 1)
- RARB (retinoic acid receptor beta)
- RFTN1 (raftlin, lipid raft linker 1)
- RTN4 (reticulon 4)
- TRAM1L1 (translocation associated membrane protein 1 like 1)
- ZNF248 (zinc finger protein 248)
